Phenotype: utilization of carbon source: decreased (fatty acid)
Species: Candida albicans SC5314
Database: Candida Genome Database phenotype annotations
Parent terms: is a utilization of carbon source: decreased

Genes whose perturbation gives this phenotype (4):
- CAALFM_CR04880WA (threonine aldolase): null, homozygous diploid, classical genetics PMID:19289605
- POT1 (acetyl-CoA C-acyltransferase): null, homozygous diploid, classical genetics PMID:23758791
- PEX5 (Pex5p): null, homozygous diploid, classical genetics, strongly reduced fatty acid beta-oxidation PMID:16963628
- FOX3 (Fox3p): null, homozygous diploid, classical genetics PMID:23758791
